GO term: sperm plasma membrane
Species: Xenopus tropicalis
Database: Gene Ontology annotations
Description: A plasma membrane that is part of a sperm cell.
Identifier: GO:0097524
Parent terms: is a plasma membrane
Aspect: cellular component
Evidence codes: IBA biological aspect of ancestor

Genes annotated directly (1):
- abhd2 (abhydrolase domain containing 2): is active in, IBA
